Organism: Bos taurus
Source: Gene Ontology annotations
Aspect: biological process
Evidence codes: ISS sequence or structural similarity

Genes annotated directly (1):
- F2R (coagulation factor II thrombin receptor): involved in, ISS

GO term: establishment of synaptic specificity at neuromuscular junction
The biological process in which a synapse between a motor neuron and a muscle is initially formed.
Identifier: GO:0007529
Parent terms: is a synapse organization; part of neuromuscular junction development
